Organism: Bos taurus
Source: Gene Ontology annotations
Aspect: molecular function
Evidence codes: IBA biological aspect of ancestor

Genes annotated directly (3):
- LOC101904371 (glutaredoxin-1-like): enables, IBA
- E1B773: enables, IBA
- GLRX (glutaredoxin): enables, IBA

Further genes annotated to more specific terms (4):
LOC785216 GSR CLIC1 GSTO2

GO term: glutathione disulfide oxidoreductase activity
Catalysis of the reaction: 2 glutathione + electron acceptor = glutathione disulfide + electron donor.
Identifier: GO:0015038
Synonyms: glutathione disulphide oxidoreductase activity
Parent terms: is a disulfide oxidoreductase activity
Child terms with annotated genes: glutathione-disulfide reductase (NADPH) activity (1); glutathione dehydrogenase (ascorbate) activity (3)
